GO term: L-aspartate transmembrane transporter activity
Species: Schizosaccharomyces pombe
Database: Gene Ontology annotations
Description: Enables the transfer of L-aspartate from one side of a membrane to the other. L-aspartate is the anion derived from aspartic acid.
Identifier: GO:0015183
Parent terms: is a acidic amino acid transmembrane transporter activity; is a L-amino acid transmembrane transporter activity; is a C4-dicarboxylate transmembrane transporter activity
Child terms with annotated genes: aspartate:glutamate, proton antiporter activity (1)
Aspect: molecular function
Evidence codes: IBA biological aspect of ancestor

Genes annotated directly (1):
- odc1 (2-oxoadipate/2-oxoglutarate transporter): enables, IBA
